Compound: BMS-690514
Species: Homo sapiens
Database: Probes & Drugs

Targets (52):
- PRKCA (protein kinase C alpha): biochemical pActivity 5.81
- ROCK1 (Rho associated coiled-coil containing protein kinase 1): biochemical pActivity 5.55
- EGFR (epidermal growth factor receptor): inhibitor; biochemical pActivity 8.3
- CSNK2A2 (casein kinase 2 alpha 2): biochemical pActivity 5.54
- CHEK1 (checkpoint kinase 1): biochemical pActivity 5.73
- CAMK2G (calcium/calmodulin dependent protein kinase II gamma): biochemical pActivity 6.13
- MAP2K5 (mitogen-activated protein kinase kinase 5): biochemical pActivity 6.01
- CSK (C-terminal Src kinase): biochemical pActivity 5.76
- DYRK1A (dual specificity tyrosine phosphorylation regulated kinase 1A): biochemical pActivity 5.48
- FYN (FYN proto-oncogene, Src family tyrosine kinase): biochemical pActivity 6.23
- CSNK1A1 (casein kinase 1 alpha 1): biochemical pActivity 5.86
- PRKACB (protein kinase cAMP-activated catalytic subunit beta): biochemical pActivity 5.92
- MAP3K2 (mitogen-activated protein kinase kinase kinase 2): biochemical pActivity 5.98
- MAP4K5 (mitogen-activated protein kinase kinase kinase kinase 5): biochemical pActivity 5.68
- ABL1 (ABL proto-oncogene 1, non-receptor tyrosine kinase): biochemical pActivity 6.89
- ERBB2 (erb-b2 receptor tyrosine kinase 2): inhibitor; biochemical pActivity 7.72; drug target
- HCK (HCK proto-oncogene, Src family tyrosine kinase): biochemical pActivity 6.15
- CAMK2D (calcium/calmodulin dependent protein kinase II delta): biochemical pActivity 6.15
- MARK3 (microtubule affinity regulating kinase 3): biochemical pActivity 5.77
- AAK1 (AP2 associated kinase 1): biochemical pActivity 5.85
- SRC (SRC proto-oncogene, non-receptor tyrosine kinase): biochemical pActivity 5.94
- PRKD3 (protein kinase D3): biochemical pActivity 6.31
- BMP2K (BMP2 inducible kinase): biochemical pActivity 5.77
- LCK (LCK proto-oncogene, Src family tyrosine kinase): biochemical pActivity 6.29
- YES1 (YES proto-oncogene 1, Src family tyrosine kinase): biochemical pActivity 5.99
- GAK (cyclin G associated kinase): biochemical pActivity 9.52
- RET (ret proto-oncogene): biochemical pActivity 7.47
- PRKCI (protein kinase C iota): biochemical pActivity 5.62
- PRKACA (protein kinase cAMP-activated catalytic subunit alpha): biochemical pActivity 6.04
- PRKCD (protein kinase C delta): biochemical pActivity 5.76
- PRKD2 (protein kinase D2): biochemical pActivity 6.85
- MAP3K11 (mitogen-activated protein kinase kinase kinase 11): biochemical pActivity 5.58
- MARK2 (microtubule affinity regulating kinase 2): biochemical pActivity 5.66
- MAP3K20 (mitogen-activated protein kinase kinase kinase 20): biochemical pActivity 6.55
- PKN1 (protein kinase N1): biochemical pActivity 5.87
- PKMYT1 (protein kinase, membrane associated tyrosine/threonine 1): biochemical pActivity 5.73
- SLK (STE20 like kinase): biochemical pActivity 5.62
- STK10 (serine/threonine kinase 10): biochemical pActivity 5.89
- FLT3 (fms related receptor tyrosine kinase 3): inhibitor; biochemical pActivity 6.96
- KDR (kinase insert domain receptor): inhibitor; biochemical pActivity 7.3
- EPHB3 (EPH receptor B3): biochemical pActivity 5.58
- TGFBR1 (transforming growth factor beta receptor 1): biochemical pActivity 5.91
- FRK (fyn related Src family tyrosine kinase): biochemical pActivity 6.1
- EPHA2 (EPH receptor A2): biochemical pActivity 6.02
- TNK2 (tyrosine kinase non receptor 2): biochemical pActivity 6.68
- CIT (citron rho-interacting serine/threonine kinase): biochemical pActivity 5.56
- LYN (LYN proto-oncogene, Src family tyrosine kinase): biochemical pActivity 6.05
- MAP3K3 (mitogen-activated protein kinase kinase kinase 3): biochemical pActivity 6.26
- SIK2 (salt inducible kinase 2): biochemical pActivity 7.32
- PHKG2 (phosphorylase kinase catalytic subunit gamma 2): biochemical pActivity 5.34
- CSNK1E (casein kinase 1 epsilon): biochemical pActivity 5.44
- ABL2 (ABL proto-oncogene 2, non-receptor tyrosine kinase): biochemical pActivity 7.4
